regulation of fibroblast proliferation
Homo sapiens, miEAA, miRPathDB GO Biological process mature

microRNAs (42):
- hsa-miR-574-3p
- hsa-miR-27a-3p
- hsa-miR-21-5p
- hsa-miR-125a-5p
- hsa-miR-29b-3p
- hsa-miR-200b-3p
- hsa-miR-146a-5p
- hsa-miR-26a-5p
- hsa-miR-200c-3p
- hsa-miR-429
- hsa-miR-29a-3p
- hsa-miR-452-5p
- hsa-miR-124-3p
- hsa-miR-1-5p
- hsa-miR-25-3p
- hsa-miR-663a
- hsa-miR-133a-3p
- hsa-miR-152-3p
- hsa-miR-148a-3p
- hsa-miR-34c-5p
- hsa-miR-487b-3p
- hsa-miR-8089
- hsa-miR-133b
- hsa-miR-451a
- hsa-miR-34b-5p
- hsa-miR-146b-5p
- hsa-miR-130a-3p
- hsa-miR-150-3p
- hsa-miR-4667-5p
- hsa-miR-212-3p
- hsa-miR-34a-5p
- hsa-miR-132-3p
- hsa-miR-130b-3p
- hsa-miR-22-3p
- hsa-miR-24-3p
- hsa-miR-145-5p
- hsa-miR-34a-3p
- hsa-miR-135a-5p
- hsa-miR-155-5p
- hsa-miR-200a-3p
- hsa-miR-4700-5p
- hsa-miR-29c-3p
